# ASH-3

Organism: Homo sapiens
Source: Enrichr library DepMap CRISPR GeneDependency CellLines 2023
Set type: genes whose CRISPR knockout reduces the fitness of a cancer cell line
Resource: https://depmap.org/

Genes (276):
VPS4B, PIK3R4, POLR1G, TOR2A, POM121, TSC1, ZNF236, GJA3, TROAP, KIF2C, CITED4, KIF18B, METTL1, NPEPPS, GOLT1B, KDM8, CNN2, ZC3H13, SPATA31A7, HNRNPUL2, SOWAHC, UBR5, NSRP1, LMNB1, ADAT3,
RBM27, PAGR1, ACTR5, RRAGC, CAND1, LLPH, EFR3A, TRMT6, FAM50A, MBTPS2, SNRPN, SET, UCHL5, ALDOC, RGPD4, NSMCE1, MBTD1, NUP35, ASPM, PRDM10, ATP7A, AGAP9, POLR3D, UBA6, ZNF468,
RTRAF, CEP55, POLR2M, HNRNPA1, MT2A, ZNHIT1, ELOF1, POLE3, EMC4, INTS10, KRTAP4-3, TUBE1, TAF1D, LRRC37A2, RTTN, TPRKB, BIRC6, YEATS2, SLC39A6, SHLD2, PTTG1, EIF5B, ANKRD65, TMSB10, DPH6,
MON2, TLCD1, SLC25A26, ARMC5, CDS2, POLE4, GOLGA8R, HAPSTR1, ZBTB7A, EHMT2, CEMIP2, LRRC37B, ILK, NIPBL, TEDC2, COG4, TSEN34, HJV, NISCH, CA5A, MRE11, VPS52, VPS16, UTP14A, C9orf78,
WDR73, SEPHS2, GGA3, INTS14, ASCC3, TUBD1, KEAP1, HSD17B12, TLN1, DNLZ, CTDNEP1, UFC1, FERMT2, NUSAP1, NUP58, TRAF2, XRCC2, TAF13, LENG8, RBM12, LENG1, DDA1, DPH1, HSP90AA1, ZRANB2,
HEMK2, MYO1H, PSTK, STAG2, NFRKB, PRCC, DSTN, KRABD5, SLX9, SEC62, HSP90AB1, VEZT, CEPT1, MED7, ZNF217, TIPARP, CAB39, GOLGA6L6, VTI1B, COXFA4, ACTR1B, ARPC2, HNRNPA1L2, SSBP3, INTS15,
H3-4, HEXIM1, KCTD10, NCKAP1, CARM1, PRAMEF18, LGALS9B, IWS1, FZR1, NACA2, MYBL2, ARL8B, MIX23, SPCS1, DCAKD, EAF1, ATAD5, SEPSECS, TMEM127, BRAT1, PPP2R2A, TRMT10C, RBIS, SLC39A10, COG6,
SVBP, TEFM, LIN54, COG7, HMGN1, IER3IP1, EEFSEC, TACC3, DRAP1, TSC2, LCE1B, ALG10B, UBIAD1, PKN2, PRR22, VCL, NFATC2IP, ENO1, NUP188, ARHGAP11A, CHTF8, VCPIP1, MAPRE1, C1D, ITGAV,
CEP152, VPS54, INO80C, UBE3D, SPAG5, HNRNPA3, LST1, MSL1, LIN9, EMC1, MIDEAS, LIG1, BAP1, BET1, RBM10, TRIP12, ATXN10, COP1, SLF1, CSDE1, KIF14, ACSL3, YTHDF2, UNC50, GMNN,
KDM1A, CDK5RAP3, KNTC1, SFTA2, RELA, WAPL, HAPLN2, RCOR1, PPP6C, RBM18, BRCA1, PDCD5, MED10, C18ORF21, GTSE1, EIF3K, MIMS1, C19orf25, ZNRD2, NRAS, TXNDC9, PRDX1, DDX1, CWC25, ATP6V0E1,
PLAC8, CDIN1, IGLON5, IQCB1, GCN1, ZW10, F3, TXNRD1, OTUD5, NAA35, GFM1, ATP5PF, TBL1XR1, DET1, LGALS9, NSMCE2, ARF6, SCYL1, BTAF1, MARK2, UBB, INTS13, LARP1, SNRNP48, UBE2V1,
IL17D
